Organism: Canis lupus familiaris
Source: Gene Ontology annotations
Aspect: biological process
Evidence codes: IEA electronic annotation

Genes annotated directly: involved in, IEA (5):
AJAP1 ALOX5 CASK CD109 MMRN1

Further genes annotated to more specific terms (32):
ABHD17A, ADAMTS18, ADTRP, ALOX12, ANGPTL6, APOE, APOH, CD9, CPB2, F12, F2, FGA, FGB, FGG, FGL1, FGL2, KNG1, LOC119878767, PDGFB, PDGFRA, PHLDB2, PLAU, PLG, PRKCD, PROC,
PTEN, SERPINE1, SH2B3, THBD, TMX1, TNF, VTN

GO term: negative regulation of wound healing
Any process that decreases the rate, frequency, or extent of the series of events that restore integrity to a damaged tissue, following an injury.
Identifier: GO:0061045
Parent terms: is a negative regulation of response to external stimulus; is a regulation of wound healing; is a negative regulation of response to wounding
Regulates: negatively regulates wound healing
Child terms with annotated genes: negative regulation of blood coagulation (28); negative regulation of skeletal muscle tissue regeneration (1); negative regulation of vascular wound healing (3); negative regulation of wound healing, spreading of epidermal cells (2)
